Iron
Homo sapiens, Harmonizome dataset CTD Gene-Chemical Interactions

Link: http://ctdbase.org/detail.go?type=chem&acc=D007501
Set type: chemical
Association: gene-chemical associations by manual literature curation
Measurement: association by literature curation

Genes (134):
CP NQO1 TRPC6 SOD2 STK11 IGF1 POLB LIG3 SLC39A14 MAP3K14 HRAS NOS2 MT1A TNF HBA1 FEN1 STEAP2 GSR CALR PIK3R1 GPT GOT1 PTGS2 AKT1 GSTA1
ITLN1 FECH BCL2L1 H3-4 ICAM1 ATM B2M MIOX KDM3A ARNT STEAP4 NFE2L2 FTH1 NEIL2 IREB2 HJV TFRC TFR2 NDUFS1 GSK3B SLC6A1 CAV1 GPX1 GABBR2 UROD
MAP3K7 MAP2K6 TERT HTT SLC39A8 CHUK FTMT ITGAM SLC40A1 BMP6 CYBRD1 EDN1 ACO1 HDAC8 SNCA MAPK1 BCL2 ATP7B APP IL18 EGLN1 EPAS1 TF SOD1 SORD
EXOC6 VCAM1 MAPK3 SP1 IL1B GABRA1 CD14 IKBKB SLC11A2 MCOLN1 P4HTM PRNP ALB OCLN SELE LCN2 RASD1 AHSP APOE GSTM1 FXN TXN2 TMPRSS6 ACBD3 ODC1
PON1 POR ABCC1 IFNG HFE ABCG2 MMP1 NGB HAMP HIF1A CXCL2 GSTA4 CYP2A6 IL12B MT2A MPO IL6 F2 GCLC STEAP3 HMOX1 CXCL1 SRC ACO2 CDO1
FTL NEIL1 CASP3 IL12A RRM2 CAT HEPH CCND1 NFKBIA
